Cell type: Hair follicle cell, Skin
Species: Homo sapiens
Database: CellMarker 2.0
Cell Ontology: CL:0002559
Papers: Second-Strand Synthesis-Based Massively Parallel scRNA-Seq Reveals Cellular States and Molecular Features of Human Inflammatory Skin Pathologies. Immunity 2020 (PMID 33053333)
Tissue: Skin
Condition: normal

Marker genes (1):
- SOX9 (SRY-box transcription factor 9): experiment (PMID 33053333)
